Transcription factor: SOX6 (SRY-box transcription factor 6)
Species: Homo sapiens
Database: ChEA3 tissue library, hematopoietic
Content: genes co-expressed with the factor in samples of this tissue

Co-expressed genes (300):
HEMGN, EPB42, GYPA, ACSL6, TNS1, TRIM10, ALAS2, SLC4A1, FECH, SELENBP1, JAZF1, RP11-476I15.5, HBD, STRADB, TRAK2, TRIM58, FHDC1, YPEL4, TRAJ6, CTD-2314B22.2, KB-1582A10.2, AC092162.2, RP4-813F11.3, OR8K4P, MOB1AP1,
RP11-421H10.2, SLC25A37, IGLJ4, ALDH7A1P2, SLC2A1, SOD3, RP11-351I21.7, IFNA22P, NTRK2, LIMS4, SNCA, COPS8P3, CTB-25J19.1, CTD-2545G14.2, SPMAP2L, CTD-2315A10.2, RP6-24A23.6, LRRC52, DPPA2P2, OR10Z1, RP11-322A17.3, AC096664.2, PLEK2, CTC-457E21.4, C5orf47,
CTD-2026G22.1, AHSP, RP11-374M1.9, ARHGEF12, TSPAN5, DMTN, RHCE, GYPC, IFIT1B, YAP1, LIMS3, PIGQ, RPL12P22, GYPB, FAXDC2, TMCC2, OSBP2, OR5M8, SSU72L6, NF1P3, TLCD4, ABCB6, HMBS, PAQR9, SLC14A1,
SLC25A6P4, MIMS2, BPGM, EFL1P2, RP11-316M21.9, MXI1, BTNL10P, ABCB10, TENT5C, TMOD1, CPEB4, EIF2AK1, ADAMTS7P3, ANK1, GLRX5, XPO7, KAT2B, TRIM51CP, GMPR, EPB41, RP11-472E5.3, BNIP3L, RHD, OR4A17P, CPOX,
TLE2, TSPO2, TANGO2, MKRN1, RP11-571I18.2, ACHE, KEL, CFAP90, KLHDC8A, RANBP10, ATOSB, DCAF12, MAGEB3, SUPT4H1P2, SLC26A5, HBM, LTO1P1, FAM9A, ARHGEF37, PHOSPHO1, SPTA1, SLC6A9, FOXO3, SLFN14, ANKRD9,
GAPDHP55, AC130360.7, RHAG, SLC25A39, SPTB, CR1L, NATD1, WNK1, KLF1, TCP11L2, PRDX2, AQP1, ART4, NCEH1, ASS1P10, KRT78, NUDT4, UBE2H, EMC3, RIOK3, SLC6A8, SLC22A23, SCDP1, VCF1, SMIM5,
LPIN2, BCL2L1, CARD18, TMEM63B, RP11-372E1.7, FBXO7, HECTD4, EPOR, SEC62, RAB3IL1, PGAM1P1, BLVRB, OR51AB1P, ALAD, MARCHF8, ABCG2, CLK3, MICAL2, GCLC, UBB, GLTPP1, RNF123, SOFU1, RFPL2, RP11-755J8.1,
RP11-89A16.1, GPR146, NUDT4B, NUDT4P2, RAP1GAP, NOX4, SPTLC1P3, KRT1, ZNF321P, MBNL3, HBA1, PITHD1, RNF10, MYL4, ERMAP, RPL7L1P10, DNAH6, VDAC1P13, ERFE, ABCC13, ADIPOR1, OPTN, FZD5, ATP1B2, CPSF1P1,
CDC27, RIPOR3, FOXO4, RAD23A, RP11-641C17.4, CD46P1, HBB, HAGH, HEPACAM2, RFESD, XK, OR52A5, AC073069.2, HBA2, CA2, RP11-612J15.3, OR6N1, PPP2R5B, CA1, NFIX, CTSE, TOP1, DNAJA4, RP3-407E4.2, RP11-56P9.11,
RP4-631H13.6, RNF182, MAP2K3, SLC30A1, RP11-65B23.5, CA3, MROH3P, RPS26P4, SNX18P3, STOM, RP11-730A19.9, SPECC1, RP11-744K17.3, RAB6B, MINPP1, RP13-228J13.6, SRXN1, RP11-374M1.11, UBXN6, TBCEL, KLF3, FBXO30, TBC1D22B, GDE1, ARL4A,
PAQR5, TUBB2A, RILP, MRGPRE, CCNF, UBE2O, MOSPD1, USP12, OR2W3, CTC-756D1.1, XG, CTD-2311A18.1, HYAL6P, SHISA7, ACKR1, PAGE2B, SLC36A1, STK11, MOB1B, GOLGA8DP, CHST2, RPL23AP94, MFSD2B, RPIA, RP11-340I6.5,
TRBV20OR9-2, VN1R42P, GUK1, SIAH2, BMS1P4, TMBIM1, GCLM, CH507-254M2.4, PDZK1IP1, BBOF1, FAM117A, NARF, TNXA, SLC2A4, BSG, CERS3, OR6K4P, RBM38, SMCO3, TAL1, BNIP3P27, SLC2A7, HNRNPCP8, VNN1, KRT222
